Organism: Rattus norvegicus
Source: Gene Ontology annotations
Aspect: biological process
Evidence codes: IMP mutant phenotype

Genes annotated directly (1):
- Rbfox2 (RNA binding fox-1 homolog 2): involved in, IMP PMID:34731606

Further genes annotated to more specific terms (33):
Alkbh1, C1qbp, Cdk5rap1, Coa3, Ddx3x, Fastkd3, Kansl1, Kansl3, Kat8, Lrpprc, Malsu1, Mettl4, Mettl8, Mief1, Mpv17l2, Mterf3, Mtg1, Mtg2, Mtres1, Nfat5, Nsun3, Prkaa1, Rmnd1, Rpusd3, Rpusd4,
Shmt2, Sirt3, Slc6a6, Taco1, Tefm, Thap11, Trub2, Uqcc2

GO term: regulation of mitochondrial gene expression
Any process that modulates the frequency, rate or extent of mitochondrial gene expression. Gene expression is the process in which a gene's coding sequence is converted into a mature gene product (protein or RNA).
Identifier: GO:0062125
Parent terms: is a regulation of gene expression
Regulates: regulates mitochondrial gene expression
Child terms with annotated genes: regulation of mitochondrial translation (23); regulation of mitochondrial transcription (10)
